Organism: Homo sapiens
Source: ChEA3 tissue library, urinary
Content: genes co-expressed with the factor in samples of this tissue

Co-expressed genes (300):
UBN2, AVL9, ZNF655, ZNF562, BTBD7, ZNF292, ZNF439, LCOR, ZNF33A, SPDYE10, ARID1B, SPDYE8, SMG1, TRIM13, ZNF160, ZNF493, SCAF11, FNTA, GTF2I, SLX4IP, BPTF, ZNF320, GS1-124K5.2, ZNF440, SPG11,
OGA, TSHZ2, KMT2C, ZNF814, ZFP14, NPIPB4, HLA-DQA1, NKTR, ZNF264, ZNF708, MSI2, SPDYE16, MLH3, ZNF43, ZNF611, POLR2J2, TRIM66, AKAP9, REL, BAZ2B, MRTFB, NAIP, ZNF846, ZNF429, SFT2D2,
TET2, ZBTB37, RP11-124L9.2, SYNRG, ZNF652, ZNF321P, WASH5P, ANKMY1, ZNF623, ZNF33B, ZNF91, ZNF587, HOOK3, ZNF37BP, ZNF83, PGAP1, ZNF506, UBAP1L, VPS13B, CYP3A5, KANSL1, MGA, CHD9, ZNF558, ZNF561,
NF1, ATF7IP, ZNF808, TTLL3, SZT2, KLHL24, ZNF528, PSMD10P1, JMJD7-PLA2G4B, MAML3, CFLAR, MLANA, AGO4, RP11-124L9.1, DDI2, PLEKHM1P1, SCYL3, LPP, ARID2, AC007000.10, RPL32P3, GSDMB, PTGR3, ICE2, ZNF587B,
POU5F2, ZNF100, LONP2, TIGD1, ZNF37A, CCSER1, ZNF426, DCAF10, ZNF552, ATG14, INTS6, ZNF559, BNIP3P42, ABI2, SDR42E1, CHD6, ZNF662, INTU, ZNF26, EHMT1, CMYA5, NFAT5, HERC2P9, ZNF397, BRAF,
ZNF606, MINDY2, ZNF626, POC1B, GSTO2, RUFY2, WDR27, TOGARAM1, FRK, ADNP, IPO5P1, ASH1L, INSYN2A, PLEKHH1, ZNF84, USP31, RP11-188C12.2, RSRP1, ZNF776, N4BP2L2, DMTF1, USP8, ACTR3C, SLC68A2P, ZNF605,
DGKH, PLEKHA5, ZNF682, ELK4, TMEM168, SLC35E2A, PIK3C3, TTC17, GPATCH2L, GS1-165B14.2, ZNF430, SECISBP2, ZNF268, RP1-315G1.1, RAB11FIP1P1, STAG3L2, ARL17B, TRIM4, H6PD, TRIM56, MAK, ARFGEF3, GK5, ZNF121, MKLN1,
NOPCHAP1, FSIP2, ZNF253, ZNF551, KATNBL1, USF3, ERVW-1, SPATA31G1, TRIM38, RREB1, TNRC6B, DDX6, C8orf44, RSKR, NHLRC2, SERINC5, ZNF333, SENP5, LRRC37A2, SACK1F, ZSCAN29, SLC35E2B, DDHD1, GOLGA6L9, OMG,
IKBKB, ZNF736, AP000769.1, SPDYE3, ALOX12P2, STAG3L3, TBX3, SMG1P1, B4GALNT2, SP1, SIDT1, PLCE1, HP1BP3, MAVS, MBD5, EFHC1, CRIPTOP5, ZNF69, REV1, ACSBG1, ZNF66, ZNF81, STON2, EMP2, ADGB,
FAM228B, FRY, ZMYM2, CHD2, ZNF248, RP11-274B21.1, AAK1, L3MBTL1, SPDYE2, ZNF549, ANKRD12, EP400P1, ZNF785, TSC1, ZNF141, ZNF266, KMT5B, ZNF107, ABRA, DDX18P5, NPEPPS, RC3H1, CATSPER2, VPS13D, NPHP3,
ZNF254, ZNF280D, VPS53, AC002543.2, PBX1, TNKS, POLR2J3, TFDP2, SYTL2, RP11-420A21.1, WDR74, SPIDR, RP5-1049G16.4, TMC7, KRR1P1, USP34, C6orf163, GDAP2, OGT, MARK3P1, LRCH3, FER1L4, GTF2IRD2B, RWDD4P1, CACNA1D,
NFX1, ZNF737, ATF7IP2, KLC1, RP11-995C19.2, SLC24A1, GTF2IRD2, EFCAB5, PAN3, PEAK1, TTPAL, RSF1, ZNF471, ZNF44, ELMOD3, BRD10, OXR1, AKAP11, RBM5, RP11-848G14.5, AC009060.1, FBXL4, ADAM32, NSUN5P1, KRIT1

Transcription factor: ZKSCAN1 (zinc finger with KRAB and SCAN domains 1)
